Gene list: PMC4048223-pone.0099372.s002.xls-T Vs N down-Unnamed 41
Species: Homo sapiens
Database: Enrichr library Rummagene signatures
Study: PMC4048223
Set type: gene sets mined from supplementary tables of open-access papers
Resource: https://rummagene.com/

Labelled down (190):
ADAM22 ALDH1L1 ALG13 ALKBH4 ANKMY2 ANKRD28 ARID4A ARIH2 ARRDC3 ATXN3 ATXN7L1 BCO1 BCOR BMP7 BMPR1B BRINP3 BZW2 CACNA2D4 CAMTA1 CAPRIN2 CATSPERT CELF5 CFLAR CHRNA4 CHURC1-FNTB
CIRBP CLMN CNN3 COPG2 CTDP1 CUX1 CYB5D2 CYP51A1 DBH DOCK9 DTWD2 EIF3L ELOA EMSY ENDOV ERBB4 ERCC6L2 FAAP100 FBXO31 FBXO5 FEM1A FHIT FNTB GABPB1 GATA3
GGNBP2 GOLGA4 GRHL2 HEATR4 HEBP1 HERPUD2 HEXIM2 HIC1 HNRNPU HOXA5 HOXB3 HOXB6 HOXB9 HOXC4 HOXC6 HOXD4 HOXD9 HSD17B3 JKAMP KATNAL2 KCNQ1 KDM4A KIAA1217 KLC3 KTI12
LCAT LGR5 LRWD1 MAL MAPKAP1 MAX MDM4 MELTF MGAT5 MMS22L MPPED2 MYO16 NAB1 NCR1 NDUFS7 NEK11 NR2C2 NR3C2 NRIP1 NSMCE2 NT5DC1 NUDT16 NUP54 OR2T29 OR2T4
OR2T5 ORAI2 ORMDL3 PAM PAPPA PCDH9 PDE4DIP PDZRN3 PIAS2 PLP1 POLR2J POLR2J2 POLR2J3 POU5F1 POU5F1B PRKCA PRKCQ PRKRA PRKRIP1 PSMD13 PTK7 PTPN3 PTPRM PYM1 RAD51
RBL2 RBM26 RBM5 RECQL5 REPS1 RNF213 ROS1 RPH3AL RSRC1 RYK SCAI SEC24C SEMA6D SERF1A SERF1B SFI1 SH2B2 SLC19A2 SLC24A5 SLC25A25 SLC35A3 SMIM5 SMN1 SMN2 SNX10
SPTLC1 SSX1 SSX2 SSX2B SSX3 SSX4 SSX4B SSX5 SSX6P SSX7 SSX8P SSX9P ST18 ST3GAL3 STAM SYN2 TCERG1L TEDC2 THRB TOR1AIP2 TP73 TRA2A TRERF1 TSPAN8 TSSK4
TXNDC12 UBAC2 UBE2G2 USP24 WASL WFS1 WLS ZBTB46 ZMPSTE24 ZNF473 ZNF667 ZNF790 ZNF821 ZNRD2 ZZEF1
